Organism: Homo sapiens
Source: Enrichr library GeDiPNet 2023
Set type: genes associated with a disease
Resource: http://gedipnet.bicnirrh.res.in/

Genes (117):
ABAT, ABCC2, ACAT1, ACHE, ACSF3, ADCYAP1, ADORA2A, ADRA1B, AGT, ALAD, ALPL, APEX1, APOE, ARX, ATP7A, BCHE, BDNF, CASK, CAT, CCK, CDKL5, CHAT, CHRM1, CHRNA3, CHRNA4,
CHRNA5, CHRNA7, CHRNB4, CLU, CNNM2, CNR1, CRH, CYP11A1, DPM2, DRD1, DRD2, DRD3, FAAH, FGF2, FOS, FOXG1, GABRA5, GAD2, GAMT, GHRL, GNAO1, GNB3, GRIK1, HCN1, HTR1A,
HTR1B, IDH2, IFNB1, IL1B, IL6, IMPA1, INS, KCNA1, KCNA2, KCNJ11, KCNQ2, LEP, LETM1, MECP2, MIB1, MPDZ, MT3, NEUROD2, NGF, NGFR, NOS1, NOS2, NPY, NRP2, OPRK1,
OPRM1, OXT, PAM, PCDH19, PDYN, PIGM, PIGP, PIGQ, PLPPR1, PNKP, POLG, POMC, PRKCD, PSAP, PTGS2, PVALB, RBFOX1, REST, SCN2A, SIGMAR1, SIK1, SLC12A5, SLC17A7, SLC1A1, SLC25A22,
SLC2A1, SLC30A1, SLC6A1, SLC6A2, SLC8A1, SLC8A3, SOD2, SST, SSTR2, STXBP1, SYN2, TBCD, TCF4, TRH, TRIM8, TSC1, TSC2

Set: Clonic Seizures
